Organism: Mus musculus
Source: singleCellBase
Tissue: Gastruloids

Markers, PMID 32076263 (3):
- Col4a1 (collagen, type IV, alpha 1)
- Epcam (epithelial cell adhesion molecule)
- Sox17 (SRY (sex determining region Y)-box 17)

Cell type: Endoderm cells, Gastruloids
Papers: Single-cell and spatial transcriptomics reveal somitogenesis in gastruloids
